Organism: Homo sapiens
Source: DisGeNET, all sources
Class: Disease or Syndrome

Score 0.3 or more (1):
- NPC1 (NPC intracellular cholesterol transporter 1)

Score 0.1 to 0.3 (2):
- PDE4A (phosphodiesterase 4A)
- MEFV (MEFV innate immunity regulator, pyrin)

Score below 0.1, mostly text-mined (89):
- IFNG (interferon gamma)
- TNF (tumor necrosis factor)
- IL10 (interleukin 10)
- IL6 (interleukin 6)
- TGFB1 (transforming growth factor beta 1)
- IFNA1 (interferon alpha 1)
- IFNA13 (interferon alpha 13)
- IL4 (interleukin 4)
- REV1 (REV1 DNA directed polymerase)
- IL2 (interleukin 2)
- ACTB (actin beta)
- CD14 (CD14 molecule)
- CTLA4 (cytotoxic T-lymphocyte associated protein 4)
- CBLIF (cobalamin binding intrinsic factor)
- IL12B (interleukin 12B)
- IL15 (interleukin 15)
- IL17A (interleukin 17A)
- IL18 (interleukin 18)
- LSAMP (limbic system associated membrane protein)
- SOD1 (superoxide dismutase 1)
- TLR4 (toll like receptor 4)
- LAMP3 (lysosome associated membrane protein 3)
- SYNJ2BP (synaptojanin 2 binding protein)
- HAMP (hepcidin antimicrobial peptide)
- CD86 (CD86 molecule)
- CCR5 (C-C motif chemokine receptor 5)
- COMP (cartilage oligomeric matrix protein)
- CRP (C-reactive protein)
- CYLD (CYLD lysine 63 deubiquitinase)
- ATN1 (atrophin 1)
- GLA (galactosidase alpha)
- GPT (glutamic--pyruvic transaminase)
- HLA-B (major histocompatibility complex, class I, B)
- HPT (hypoparathyroidism)
- IGFALS (insulin like growth factor binding protein acid labile subunit)
- IL1A (interleukin 1 alpha)
- IL1B (interleukin 1 beta)
- IL1RN (interleukin 1 receptor antagonist)
- IL13 (interleukin 13)
- IRF3 (interferon regulatory factor 3)
- LCN2 (lipocalin 2)
- LTA (lymphotoxin alpha)
- MDH2 (malate dehydrogenase 2)
- NEDD4 (NEDD4 E3 ubiquitin protein ligase)
- NOS2 (nitric oxide synthase 2)
- PRKN (parkin RBR E3 ubiquitin protein ligase)
- RAB5A (RAB5A, member RAS oncogene family)
- RELA (RELA proto-oncogene, NF-kB subunit)
- RPL7 (ribosomal protein L7)
- RPL12 (ribosomal protein L12)
- SELE (selectin E)
- SELL (selectin L)
- SLC3A2 (solute carrier family 3 member 2)
- SLC11A1 (solute carrier family 11 member 1)
- SLN (sarcolipin)
- SMN1 (survival of motor neuron 1, telomeric)
- SMN2 (survival of motor neuron 2, centromeric)
- SOAT1 (sterol O-acyltransferase 1)
- SYT1 (synaptotagmin 1)
- TNFAIP3 (TNF alpha induced protein 3)
- TNFRSF1A (TNF receptor superfamily member 1A)
- TNNI3 (troponin I3, cardiac type)
- VDAC1 (voltage dependent anion channel 1)
- BLZF1 (basic leucine zipper nuclear factor 1)
- IL18R1 (interleukin 18 receptor 1)
- KALRN (kalirin RhoGEF kinase)
- PDLIM7 (PDZ and LIM domain 7)
- AIM2 (absent in melanoma 2)
- EBI3 (Epstein-Barr virus induced 3)
- CPQ (carboxypeptidase Q)
- P3H3 (prolyl 3-hydroxylase 3)
- PRDX5 (peroxiredoxin 5)
- RSL1D1 (ribosomal L1 domain containing 1)
- PTPN22 (protein tyrosine phosphatase non-receptor type 22)
- IGKV1-5 (immunoglobulin kappa variable 1-5)
- CHDH (choline dehydrogenase)
- TNMD (tenomodulin)
- VSIR (V-set immunoregulatory receptor)
- GORASP1 (golgi reassembly stacking protein 1)
- WNK1 (WNK lysine deficient protein kinase 1)
- MUL1 (mitochondrial E3 ubiquitin protein ligase 1)
- NLRP3 (NLR family pyrin domain containing 3)
- CBLL2 (Cbl proto-oncogene like 2)
- MIR183 (microRNA 183)
- MIR199A1 (microRNA 199a-1)
- MIR199A2 (microRNA 199a-2)
- MFT2 (Trichoepithelioma, multiple familial, 2)
- MICA (MHC class I polypeptide-related sequence A)
- IFNG-AS1 (IFNG regulatory antisense RNA 1)

Disease: Brucellosis
UMLS: C0006309
